Gene list: colorectal adenoma cell
Species: Homo sapiens
Database: Harmonizome dataset TISSUES Text-mining Tissue Protein Expression Evidence Scores
Set type: tissue
Association: protein-tissue associations from automated text-mining of biomedical literature
Measurement: association by text-mining

Genes (22):
MSI1, XCR1, PTGS2, PRIMA1, CA7, CENPV, EPHB2, LGR5, EFNB2, APC, TP53, GADD45A, KRAS, BCL2L11, MIF, PTGDS, MDM2, ZHX2, BCL2, PGF, TNFSF10, NRAS
